Organism: Homo sapiens
Source: Harmonizome dataset HMDB Metabolites of Enzymes
Set type: metabolite
Association: protein-metabolite associations by manual literature curation
Measurement: association by literature curation

Genes (34):
APOA1 APOA4 APOA5 APOB APOC3 APOE CD36 CEL CES1 CETP CPT1A CPT1B CPT2 DGAT1 DGAT2 LIPA LIPC LIPE LIPF LIPG LPL MGLL MOGAT1 MOGAT2 MOGAT3
MTTP P4HB PLB1 PNLIP PNLIPRP1 PNLIPRP2 PNPLA3 PNPLA4 SLC27A1

Gene set: TG(20:3(5Z,8Z,11Z)/20:3n6/22:2(13Z,16Z))
Link: http://www.hmdb.ca/metabolites/HMDB51201
